Relations of Homo sapiens ADAM12 in curated interaction databases, through Pathway Commons

ADAM12 interacts with ACTN2 (BioGRID/HPRD) [PMID 10788519]; ADAMTSL4 (IntAct/BioGRID) [PMID 32296183]; AHI1 (IntAct) [PMID 25825872]; ATP2B1 (IntAct/BioGRID) [PMID 30021884]; CYSRT1 (IntAct/BioGRID) [PMID 32296183]; EGF (HPRD) [PMID 11786904]; ESM1 (IntAct/BioGRID) [PMID 32296183]; FHL5 (IntAct/BioGRID) [PMID 32296183]; FST (IntAct) [PMID 15574124]; FSTL3 (IntAct/HPRD) [PMID 15574124]; FYN (IntAct) [PMID 25825872]; GRB2 (IntAct/HPRD) [PMID 11127814, 25825872]; GUCD1 (IntAct/BioGRID) [PMID 32296183]; HCK (IntAct) [PMID 25825872]; HOXA1 (IntAct/BioGRID) [PMID 21653829, 32296183]; IGFBP3 (BioGRID/HPRD) [PMID 10849447, 11095942]; IGFBP5 (BioGRID/HPRD) [PMID 11095942]; ILK (BioGRID) [PMID 22767580]; ITGA9 (HPRD) [PMID 10944520]; ITGB1 (HPRD) [PMID 10944520]; ITSN1 (IntAct) [PMID 25825872]; ITSN2 (IntAct) [PMID 25825872]; KRT8 (IntAct/BioGRID) [PMID 30021884]; KRT83 (IntAct/BioGRID) [PMID 32296183]; KRTAP1-1 (IntAct/BioGRID) [PMID 32296183].
ADAM12 interacts with KRTAP1-3 (IntAct/BioGRID) [PMID 32296183]; KRTAP10-8 (IntAct/BioGRID) [PMID 32296183]; KRTAP12-2 (IntAct/BioGRID) [PMID 32296183]; KRTAP3-1 (IntAct/BioGRID) [PMID 32296183]; KRTAP3-2 (IntAct/BioGRID) [PMID 32296183]; KRTAP4-12 (IntAct/BioGRID) [PMID 32296183]; KRTAP5-6 (IntAct/BioGRID) [PMID 32296183]; KRTAP5-9 (IntAct/BioGRID) [PMID 32296183]; KRTAP6-2 (IntAct/BioGRID) [PMID 32296183]; KRTAP9-2 (IntAct/BioGRID) [PMID 32296183]; KRTAP9-8 (IntAct/BioGRID) [PMID 32296183]; LCE5A (IntAct/BioGRID) [PMID 32296183]; LYN (IntAct) [PMID 25825872]; MAPKBP1 (IntAct/BioGRID) [PMID 32296183]; NBPF19 (BioGRID) [PMID 32296183]; NOTCH2NLA (BioGRID) [PMID 32296183]; NOTCH2NLC (IntAct) [PMID 32296183]; NPHP1 (IntAct) [PMID 25825872]; OTX1 (IntAct/BioGRID) [PMID 32296183]; PACSIN3 (BioGRID/HPRD) [PMID 12952982]; PIK3R1 (IntAct/BioGRID/HPRD) [PMID 11313349, 25825872]; PRKAG1 (BioGRID) [PMID 31900314]; RECK (BioGRID) [PMID 32296183]; RIMBP2 (IntAct) [PMID 25825872]; SH3D19 (BIND/IntAct/HPRD) [PMID 15280379].
ADAM12 interacts with SH3PXD2A (IntAct) [PMID 25825872]; SLC15A2 (IntAct/BioGRID) [PMID 32296183]; SNX33 (IntAct) [PMID 25825872]; SNX9 (IntAct) [PMID 25825872]; SPRY1 (IntAct/BioGRID) [PMID 32296183]; SPRY4 (IntAct/BioGRID) [PMID 32296183]; SRC (IntAct/HPRD) [PMID 11127814, 25825872]; TFAP2D (IntAct/BioGRID) [PMID 32296183]; TGOLN2 (BioGRID) [PMID 35696571]; YARS2 (BioGRID) [PMID 26344197]; YES1 (HPRD) [PMID 11127814].
ADAM12 is in a complex with ITGA9 (CORUM) [PMID 10944520]; ITGAV (CORUM) [PMID 24006261]; ITGB1 (CORUM) [PMID 10944520]; ITGB3 (CORUM) [PMID 24006261]; MMP14 (CORUM) [PMID 24006261].